Structure: dorso-rectal ganglion
Species: Caenorhabditis elegans
Database: WormBase anatomy annotations
Description: the ganglion that lies above and behind the rectum in the tail, in close continuity with the anal hypodermal ridge. It contains 3 neuron cell bodies (DVA, DVB and DVC) that send their neuronal processes into the ventral nerve cord via dorso-rectal commissures that encircle the anus. The ganglion contains no local neuropil in the hermaphrodite. In the adult male tail, this ganglion gains additional neurons and some local neuropil. 
Identifier: WBbt:0005212
Parent terms: is a tail ganglion
Child terms with annotated genes: dorsal-rectal ganglion neuron (1366)
Further genes annotated only to more specific terms: 1262

Genes expressed here (14):
- acy-1 (adenylate cyclase): WBPaper00003207
- clh-2 (Chloride channel protein): WBPaper00004423 | enriched, WBPaper00065841
- gly-12 (Alpha-1,3-mannosyl-glycoprotein 2-beta-N-acetylglucosaminyltransferase): WBPaper00003352
- gly-13 (Putative alpha-1,3-mannosyl-glycoprotein 2-beta-N-acetylglucosaminyltransferase): WBPaper00003352
- nhx-5 (Sodium/hydrogen exchanger): WBPaper00005421
- nmgp-1 (Neuronal Membrane GlycoProtein): WBPaper00062210
- pck-1 (Phosphoenolpyruvate carboxykinase): WBPaper00059520
- pcm-1 (Protein-L-isoaspartate O-methyltransferase): partial, WBPaper00032321
- pes-7 (Calponin-homology (CH) domain-containing protein): WBPaper00001752
- sel-2 (Putative neurobeachin homolog): WBPaper00005281
- srr-10 (Serpentine Receptor, class R): partial, WBPaper00050558
- sta-1 (Signal transducer and activator of transcription 1): WBPaper00028315
- unc-69 (Short coiled-coil protein;Short coiled-coil protein homolog): WBPaper00027646
- unc-77 (Sodium leak channel NALCN): WBPaper00030757

Genes expressed here: enriched, WBPaper00065841 (198):
F25B3.5, ZC581.3, del-1, cdc-5L, lron-5, shw-3, Y66C5A.1, lgc-31, Y64G10A.7, nlp-71, F17C11.6, nssp-37, K09A9.6, F13E9.11, egl-3, glb-3, sdz-26, nssp-8, ida-1, cwn-1, C05A9.2, K07D4.4, C06E7.2, ZK721.3, C50B8.5,
egl-5, gnrr-3, R10D12.10, twk-30, nssp-11, nlf-1, nssp-60, B0212.3, B0563.6, tsp-7, F44F4.3, T19C3.3, ocam-1, nlp-6, W05H12.1, Y38H6A.5, insc-1, ceh-6, best-22, flp-6, twk-46, acr-12, cah-3, oig-5, C24D10.49,
amt-3, poml-2, srh-276, pghm-1, pfas-1, ztf-26, ZK54.3, F55G11.1, C05C12.6, gar-2, ZK1067.4, unc-80, R07E4.1, odr-2, K07C11.7, F59A6.2, T19D12.9, gon-1, T13H5.1, Y73B6BL.270, kel-8, F25B3.4, F31B12.3, talp-3, twk-39,
frpr-16, flp-12, plc-1, tag-68, R05D7.3, cdh-4, nssp-78, F31B12.4, glb-15, lgc-4, hot-7, nssp-15, lec-3, nssp-40, D1053.2, frpr-13, acc-4, gbb-2, cog-1, nlp-13, F32D1.3, F55C12.4, gst-42, flp-5, lgc-57,
rhgf-3, srf-2, acr-20, Y17D7C.9, Y105E8A.36, oig-4, F27E5.5, acr-19, ckr-1, ZK185.2, C45G9.15, nssp-20, fnci-1, mfsd-8.5, ZC374.2, cah-6, plr-1, tag-89, cal-8, tsp-20, seb-3, F23C8.13, exc-9, F36H9.7, C24A8.5,
unc-17, fmi-1, nlp-10, cho-1, cab-1, cka-2, tni-1, madd-4, C39F7.1, npr-19, F09B9.5, mab-9, glb-22, sptf-2, cle-1, F55D10.4, acp-5, gbb-1, exp-1, F54G2.1, C05E11.3, fox-1, ugt-47, nlp-9, zag-1,
C45G9.8, Y54G2A.16, C47E12.12, acy-4, ncx-2, F54G2.2, cha-1, snt-5, dop-5, cest-19, R12B2.8, twk-48, C26D10.6, cutl-19, slo-2, nlp-59, Y76B12C.9, glna-3, frpr-7, C50D2.2, unc-53, nlp-21, F53A2.1, unc-3, unc-58,
tag-180, C11E4.6, Y72A10A.1, mbr-1, F54C9.7, txt-13, K08H2.10, T19D2.3, lst-4, C40H5.2, tmc-1, ZC155.2, gopc-1, npr-29, Y57G11C.41, ser-6, kvs-1, C54G4.5, C01C4.3, npr-16, F57B7.2, tig-2, linc-113
